Gene list: Ancylostomiasis
Species: Homo sapiens
Database: Enrichr library Rare Diseases AutoRIF Gene Lists
Set type: genes associated with a disease
Resource: https://amp.pharm.mssm.edu/geneshot/

Genes (51):
- ACE (angiotensin I converting enzyme)
- AFP (alpha fetoprotein)
- AGER (advanced glycosylation end-product specific receptor)
- ALB (albumin)
- ANG (angiogenin)
- ARC (activity regulated cytoskeleton associated protein)
- ASPA (aspartoacylase)
- BCHE (butyrylcholinesterase)
- BOC (BOC cell adhesion associated, oncogene regulated)
- BOLL (boule RNA binding protein)
- C3 (complement C3)
- C5 (complement C5)
- CA2 (carbonic anhydrase 2)
- CAD (carbamoyl-phosphate synthetase 2, aspartate transcarbamylase, and dihydroorotase)
- CD4 (CD4 molecule)
- CHAD (chondroadherin)
- CHN2 (chimerin 2)
- COIL (coilin)
- CRP (C-reactive protein)
- DAO (D-amino acid oxidase)
- DDT (D-dopachrome tautomerase)
- EPO (erythropoietin)
- ERAS (ES cell expressed Ras)
- F2 (coagulation factor II, thrombin)
- F3 (coagulation factor III, tissue factor)
- FANCI (FA complementation group I)
- GAN (gigaxonin)
- GCLC (glutamate-cysteine ligase catalytic subunit)
- GCLM (glutamate-cysteine ligase modifier subunit)
- HIRA (histone cell cycle regulator)
- HP (haptoglobin)
- IL10 (interleukin 10)
- IL4 (interleukin 4)
- IL9 (interleukin 9)
- ITCH (itchy E3 ubiquitin protein ligase)
- KY (kyphoscoliosis peptidase)
- MAL (mal, T cell differentiation protein (MAL blood group))
- MARS1 (methionyl-tRNA synthetase 1)
- MBP (myelin basic protein)
- MIF (macrophage migration inhibitory factor)
- MLN (motilin)
- MPO (myeloperoxidase)
- PALM (paralemmin)
- PIP (prolactin induced protein)
- RAN (RAN, member RAS oncogene family)
- RARA (retinoic acid receptor alpha)
- REN (renin)
- SELL (selectin L)
- SRI (sorcin)
- STH (saitohin)
- TGFB2 (transforming growth factor beta 2)
